# fliA iModulon

Organism: Salmonella enterica Typhimurium LT2
Source: iModulonDB, dataset core
Method: independent component analysis of an RNA expression compendium
Expression variance explained: 1.85%

Member genes:
- cheB (STM1917): methyl esterase [Cell motility]
- modA (STM0781): molybdate transporter [Inorganic ion transport and metabolism]
- modB (STM0782): molybdate transporter [Inorganic ion transport and metabolism]
- modC (STM0783): molybdate transporter [Inorganic ion transport and metabolism]
- flgN (STM1171): flagellar biosynthesis protein [Cell motility]
- flgM (STM1172): anti-FliA factor [Cell motility]
- flgK (STM1183): hook-filament junction protein 1 [Cell motility]
- flgL (STM1184): hook-filament junction protein [Cell motility]
- STM1300: putative periplasmic protein [Function unknown]
- trg (STM1626): methyl-accepting chemotaxis protein III [Cell motility]
- ycgR (STM1798): putative inner membrane protein [Cell wall/membrane/envelope biogenesis]
- cheZ (STM1915): chemotactic response protein [Nucleotide transport and metabolism]
- cheY (STM1916): chemotaxis regulator protein [Transcription]
- cheR (STM1918): glutamate methyltransferase [Coenzyme transport and metabolism]
- cheM (STM1919): methyl accepting chemotaxis protein II [Cell motility]
- cheW (STM1920): purine-binding chemotaxis protein [Cell motility]
- cheA (STM1921): sensory histitine protein kinase [Coenzyme transport and metabolism]
- motB (STM1922): enables flagellar motor rotation [Cell motility]
- motA (STM1923): proton conductor component of motor [Cell motility]
- sdiA (STM1950): transcriptional regulator of ftsQAZ gene cluster [Transcription]
- fliZ (STM1955): putative regulator of FliA [Cell motility]
- fliA (STM1956): sigma F (sigma 28) factor of RNA polymerase [Transcription]
- fliC (STM1959): flagellar biosynthesis; flagellin [Cell motility]
- fliD (STM1960): filament capping protein [Cell motility]
- fliS (STM1961): repressor of class 3a and 3b operons (RflA activity) [Cell motility]
- fliT (STM1962): putative export chaperone for FliD [Cell motility]
- STM2314: putative chemotaxis signal transduction protein [Cell motility]
- STM3138: putative methyl-accepting chemotaxis protein [Cell motility]
- yghW (STM3151): putative cytoplasmic protein [Function unknown]
- STM3152: putative methyl-accepting chemotaxis protein [Cell motility]
- STM3216: putative methyl-accepting chemotaxis protein [Cell motility]
- aer (STM3217): aerotaxis sensor receptor [Signal transduction mechanisms]
- tcp (STM3577): methyl-accepting transmembrane citrate/phenol chemoreceptor [Cell motility]
- yhjH (STM3611): putative diguanylate cyclase/phosphodiesterase domain 3 containing protein [Signal transduction mechanisms]
- tsr (STM4533): methyl-accepting chemotaxis protein I [Cell motility]

Regulator: fliA
Category: Uncharacterized
Overlap with the known regulon: precision 47%, recall 77%
